Cerebral Palsy
Homo sapiens, Harmonizome dataset HuGE Navigator Gene-Phenotype Associations

A brain disease that is caused by damage to the motor control centers of the developing brain during pregnancy, during childbirth or after birth, which affects muscle movement and balance. (Human Disease Ontology, DOID_1969)

Set type: phenotype
Association: gene-phenotype associations by automated GWAS curation
Measurement: genetic association by text-mining

Genes (46):
GRIN3A, LTA, AP4E1, AP4B1, TNF, GNB3, AP4S1, APOE, IL4, PLAT, MBL2, SERPINB2, VIP, TFPI, PDE4D, CXCL8, CBS, SERPINE1, THBD, AP4M1, AGT, IL10, ITGB3, NPPA, ALOX5AP,
FGB, ADRB2, PTGS2, SELE, F2, AGTR1, MMP3, NOS2, IL1B, MTHFR, F7, F5, SCNN1A, IL6, PROCR, TLR4, ADD1, GAD1, ANXA5, IL18, NOS3
